Organism: Homo sapiens
Source: ChEA3 tissue library, lymphatic
Content: genes co-expressed with the factor in samples of this tissue

Co-expressed genes (300):
CH17-385C13.2 SRGAP2B SLC38A6 FBXL13 CD177P1 PYGL VASH1 HOXA1 RP11-1305N21.3 UNC119B FAM216A PRDM11 CHRFAM7A OAZ2 RP11-848P1.9 SMIM10L2A PTEN SLX1B MOSMO NANOS1 AC023908.1 CMTM2 BCRP2 RP11-834C11.7 PGA4
GS1-114I9.3 HEATR5A SCN9A GLUD1P3 RP11-211G3.2 ZNF705A SULT1A3 KCNE3 CYP4F29P LZTS2 HCAR2 ALG10 MBL1P ZNF710 METTL21EP GRIP2 CIBAR1 SELENON GJA9 NUDT3 PLA2G15 HCAR3 OGFRL1 NKX6-2 PDP2
PTCHD3P1 SPTLC1 SNX16 TPTE2P6 ZNF57 LILRA5 LILRA1 RP11-848G14.2 HOXB3 OR2A20P RTL1 H3-7 APOBEC3A PELO PGA5 GAN NOL10 COQ10A GTF2IP8 AGAP1 SIGLEC12 TRIOBP RCN1 SLC22A4 CCPG1
DESI1 PDPR FAM153B MGAT2 Z97634.3 RP11-381O7.3 HOXA7 LAP3 HAPSTR1 DNAJB12 MGAM2 RFPL1 FAM86B3P TMEM102 SRD5A3 RP11-112J1.3 SYNJ2BP TPTE2P5 ANKRD20A1 GPR107 CALHM6 HOXA3 TBC1D2B ADRA1A AC027682.1
RP1-172H20.4 ADAD2 MED11 PDPK1 RP11-266K4.1 BRI3BP IQCF5 SMURF1 HOXB7 ADAM21 ZNRF2P2 VN1R33P CR848007.2 MANEAL REP15 KCNJ10 TIRAP CYP4F25P DONSON ANKRD20A2P RP11-236F9.2 FLVCR2 ACSM4 RP11-408E5.4 RP11-755J8.1
RP11-1223D19.1 LMLN LILRA6 ZSWIM9 ING5 SLC45A4 OR2A9P AP005242.1 GPR162 GFER XXBAC-BPG181B23.6 AC008694.3 TP53TG3D RP11-481L19.3 RP4-758J24.4 ZNF883 RP5-1059H15.1 PRICKLE1 OR2A1 MTRF1L FGF7P2 RP13-512J5.1 ATP13A2 TAOK1 RP1-152L7.5
RPS4XP16 ANKRD20A17P RP11-403I13.9 FAM187A UBXN8 RP11-403I13.4 AC073464.7 RPL13 AC240274.1 UCHL3 E2F4 RP11-250H24.2 H3P4 TBC1D14 FAM74A3 TMEM202 SPAAR FAM91A1 SLC30A5 OR4N2 RP11-182J1.14 ZBTB45P2 ALDH3B1 CTD-2285G11.1 FRG2KP
SEPTIN14P19 PFN1P6 RP11-434D12.1 RNASE2 KLHL42 PKD1L3 RP11-763B22.3 XXBAC-BPG32J3.20 OR5BK1P SCAMP1 RP11-213G2.1 AC007272.3 AC144568.4 AMMECR1L RP11-844P9.2 LINC03124 RP11-1223D19.2 PAPLN BP-2171C21.2 RP11-506K19.1 OR5BA1P RP11-244E17.1 HAND2 NOS2P4 DDN
CCDC196 PINK1 SLC68A1 RP11-211N8.3 RP11-388E23.3 RPSAP65 SYNJ2BP-COX16 RP11-55J15.2 RP13-228J13.10 TAS2R1 FTCDNL1 BMS1P21 VEPH1 RP11-69H7.2 POFUT1 RP11-50E11.2 PPP1R2P1 ALX3 CHSY3 ZCCHC18 C3orf80 SIAH1P1 GTF2IP2 YAP1 YTHDF3
RP11-23J9.6 FAM231D SLC25A51P1 RP11-108M9.5 OOSP1 ATXN3L RXYLT1 RP11-701H24.9 FTH1P3 LRRC7 RP11-474N8.9 PRSS51 SEC22B RP13-210D15.4 OTUD6A MICE GIMD1 BP-2189O9.2 MIPEP GXYLT1P4 RP11-113D6.10 RP11-553K23.2 ELOA TXNL4A IL17RA
GNB4 PRKG1 CCDC181 OR2C3 TCTN2 IFNAR2 OS9 AC114737.3 CSPG4P5 RP11-368M16.7 RPS21P4 AC016582.2 AC000095.12 KIAA0040 RP11-195F19.5 CH17-13I23.3 RP11-174O3.3 AC108938.5 RP11-218C23.1 AC004381.8 SNAPC1 CTC-312O10.2 RPL23AP34 DUXAP4 INHCAP
P2RX7 AC025263.3 RBBP4P2 C16orf82 DEFB109A ABHD16A RP11-788A1.1 RP11-58C22.1 XX-FW81066F1.2 CCNQ HOXA4 RP11-23J9.7 STRIP1 GPR79P ADAM7 PDPK2P RP11-403P17.5 MLEC SLC25A24 SMIM10L2B CT83 FCGR1A ST7 AC010547.9 RP3-369A17.2

Transcription factor: HOXB4 (homeobox B4)
